Phenotype: decreased cochlear nerve compound action potential
Species: Mus musculus
Database: Mouse Genome Informatics, Mammalian Phenotype annotations of single-gene genotypes
Description: reduction of the combined potentials resulting from activation of the auditory division of the eighth cranial nerve
Identifier: MP:0004417
Synonyms: reduced cochlear nerve compound action potential
Parent terms: is a abnormal cochlear nerve compound action potential

Genes whose perturbation gives this phenotype (13):
- Tfap2a (transcription factor AP-2, alpha): Tfap2a<Mhdador>/Tfap2a<+> PMID:15181535
- Grxcr1 (glutaredoxin, cysteine rich 1): Grxcr1<pi-tde>/Grxcr1<pi-tde> PMID:12405956
- Tecta (tectorin alpha): Tecta<tm1Gpr>/Tecta<tm1Gpr> PMID:11087000
- Chd7 (chromodomain helicase DNA binding protein 7): Chd7<Edy>/Chd7<+> PMID:11919684
- Sox2 (SRY (sex determining region Y)-box 2): Sox2<ysb>/Sox2<ysb> PMID:12036291
- Otos (otospiralin): Otos<tm1Cham>/Otos<tm1Cham> PMID:15632083
- Tectb (tectorin beta): Tectb<tm1Gpr>/Tectb<tm1Gpr> PMID:17220887
- Emx2 (empty spiracles homeobox 2): Emx2<Pdo>/Emx2<+> PMID:15044845
- Slc26a5 (solute carrier family 26, member 5): Slc26a5<tm1Jnz>/Slc26a5<tm1Jnz> PMID:15319415
- Nfkb1 (nuclear factor of kappa light polypeptide gene enhancer in B cells 1, p105): Nfkb1<tm1Bal>/Nfkb1<tm1Bal> PMID:16571762
- Bsn (bassoon): Bsn<tm1Gund>/Bsn<tm1Gund> PMID:15829963
- Eps8l2 (EPS8-like 2): Eps8l2<tm1Wma>/Eps8l2<tm1Wma> PMID:23918390
- Mir96 (microRNA 96): Mir96<Dmdo>/Mir96<+> PMID:19363478
